Organism: Homo sapiens
Source: miEAA, miRWalk GO mature

microRNAs (27):
hsa-let-7b-5p, hsa-miR-1-3p, hsa-miR-101-3p, hsa-miR-1301-3p, hsa-miR-145-5p, hsa-miR-148b-3p, hsa-miR-155-5p, hsa-miR-17-5p, hsa-miR-181a-5p, hsa-miR-18a-5p, hsa-miR-192-5p, hsa-miR-193b-3p, hsa-miR-194-5p, hsa-miR-199a-5p, hsa-miR-200a-3p, hsa-miR-21-5p, hsa-miR-25-3p, hsa-miR-26b-5p, hsa-miR-30d-5p, hsa-miR-335-5p, hsa-miR-484, hsa-miR-499a-5p, hsa-miR-671-5p, hsa-miR-744-5p, hsa-miR-769-3p,
hsa-miR-92a-3p, hsa-miR-93-5p

microRNA set: GO0032332 positive regulation of chondrocyte differentiation
